Curated Gene Ontology annotations of one organism
Evidence codes: EXP inferred from experiment; ISS sequence or structural similarity

extracellular region (cellular component, GO:0005576)
- A0A125S9E2 (Conotoxin Im11.11): located in, EXP PMID:30893765
- D0PX84 (Conotoxin im23a): located in, EXP PMID:22399292
- A0A125S9G3 (Conotoxin Im6.10): located in, EXP PMID:30893765
- A0A0B5A8P8 (Con-Ins Im2): located in, ISS
- P0DUB0 (Conotoxin Im14.3): located in, EXP PMID:30893765
- A0A125S9F3 (Conotoxin Im6.9): located in, EXP PMID:30893765
- A0A125S9D9 (Conotoxin Im22.1): located in, EXP PMID:30893765
- A0A0B5A7M7 (Con-Ins Im1): located in, ISS
- A0A125S9G0 (Conotoxin Im026): located in, EXP PMID:30893765
- A0A125S9E9 (Conotoxin Im9.1): located in, EXP PMID:30893765
- A0A125S9E6 (Conotoxin Im3.1): located in, EXP PMID:30893765
- A0A125S9E0 (Conotoxin Im11.8): located in, EXP PMID:30893765
- A0A125S9F9 (Conotoxin Im14.2): located in, EXP PMID:30893765
- P50983 (Alpha-conotoxin ImI): located in, EXP PMID:8206995
- A0A125S9E4 (Conotoxin Im23a): located in, EXP PMID:30893765
- Q8I6R5 (Alpha-conotoxin ImII): located in, ISS
- A0A125S9F6 (Conotoxin Im9.4): located in, EXP PMID:30893765
- A0A125S9F2 (Conotoxin Im6.2): located in, EXP PMID:30893765
- D0PX85 (Conotoxin im23b): located in, EXP PMID:30893765; located in, EXP PMID:22399292
- Q9U619 (Alpha-conotoxin-like ImIIA): located in, EXP PMID:30893765
- A0A125S9E1 (Conotoxin Im11.9): located in, EXP PMID:30893765
- A0A125S9F0 (Conotoxin Im016): located in, EXP PMID:30893765
- A0A125S9E5 (Conotoxin Im23.4): located in, EXP PMID:30893765
- A0A125S9D8 (Conotoxin Im28.1): located in, EXP PMID:30893765
- H8Y1U0 (Conotoxin Im5.4): located in, EXP PMID:30893765
- A0A125S9G2 (Conotoxin Im23.5): located in, EXP PMID:30893765

Organism: Conus imperialis
